# TRIM28_ENCODE

Organism: Homo sapiens
Source: Enrichr library ENCODE and ChEA Consensus TFs from ChIP-X
Set type: target genes near binding peaks of a transcription factor in ChIP experiments

Genes (120):
MTIF2, NUF2, TBL1X, AGBL5, TOR1AIP1, ZNF792, MIR17HG, WRN, LOC643770, LMBRD2, DQX1, ARHGAP39, TTI2, HECTD3, CBX1, DNAJB4, AURKAIP1, BSDC1, TLE2, RGS5, TRMT11, CCNT1, UCHL5, GBA1, PPIG,
SRSF7, PACS2, RPS7, NFE2L2, GORASP2, PTOV1, MIR4273, RNU11, HDAC6, SSBP1, SNHG32, SNORD48, AIFM1, DCPH1, FAM234A, RBBP5, IPO4, MST1P2, ZNF134, FEM1C, PIAS3, UTP3, FKBP8, ZNF562, YTHDC2,
APOM, PRIM2, PPP6R1, TXN2, ZMPSTE24, TSNAX-DISC1, COX16, TFPI, ZCCHC10, UGCG, CFAP69, CRKL, YPEL3, MAD2L1BP, RNU4ATAC, TATDN3, PPP1R15A, WDR74, SNRPE, SDE2, SLC7A11, TIPARP, RSBN1, H4C8, RNU12,
RAB30, UROD, H4C3, RABEP2, MACROD1, KLHL20, GADD45A, ZNFX1, ZNF426, RMND1, BMS1P4, TIPARP-AS1, OR4K17, C12orf57, POLDIP3, NPAS4, HNRNPF, HSP90AB1, PURG, REEP3, TMEM43, H2BC11, APOBEC3B, CHCHD4, LUC7L2,
ZNF510, TSNAX, CARD8, RABGAP1, SACM1L, HSPA5, NOS3, NSL1, RPL32P3, ATF7IP2, GP1BB, TMEM259, DUSP1, DDX5, SKP2, ZFAS1, H2AC11, CARD8-AS1, FMC1, ERAL1
